EHF (ETS homologous factor) (part 2 of 3)
Homo sapiens, GTRD 20.06

Method: at least one ChIP-seq meta-cluster of the factor in the promoter, -1000 to +100 bp from the transcription start site

Bound genes, continued:
NRARP, SLC44A1, PHPT1, OR10J6P, ZBTB35, BTRC, ELOC, CSTF1, SNORD93, CIAO1, ENSG00000260404, TOR3A, UBR5, ERO1A, TRIM24, CCDC191, ATP5PF, ENSG00000270316, SLX9, ENSG00000278993, PLSCR4, ENSG00000267360, EBLN3P, NBR1, MCTP1,
ANKHD1-DT, AC076968.1, ENSG00000269968, HMGB2, ATP8A1, FLVCR2, ENSG00000256861, CHEK2, IGFBP7-AS1, FNDC3A, ZNF160, NR2C2AP, AC010997.3, LRPPRC, MARCHF3, ENSG00000258674, AC016831.1, PMEL, PML, BTN3A2, DR1, ENSG00000274322, OMA1, DTL, LRIG2,
ENSG00000276991, ODF2, PALMD, TADA3, TRD-AS1, AL360012.1, TYW1, RNF113A, AC027682.4, C5orf22, C22orf46P, ZNF547, LYPD5, SEPTIN2, RAE1, HAVCR2, FBXL8, PARGP1, SNORA16A, FAM187A, ZNF605, AC245014.3, WDR87, PIGG, BECN1,
PEDS1, ENSG00000279048, ZNF155, ZNF475, POLG, PTK2B, GNB2, SNX5, AC019254.1, ENSG00000255292, TMEM179B, RPL17, LTBP1, AP1G2, WDR75, CIAO2A, TTC31, STYXL1, STRN3, CCDC126, TMEM144, SGK1, SAR1B, AC091271.1, ENSG00000235354,
ENSG00000170647, CHURC1-FNTB, DTD1, ENSG00000259522, PIK3CA, MIS12, ID2-AS1, AC099524.1, C19orf38, ENSG00000203761, PPIL4, FBXO16, E2F2, UBAP2L, EWSR1, CFL1P1, ENSG00000273154, PSIP1, XPO6, PICALM, ARID5A, RPS3, EXD3, PLD1, AC002310.4,
ENSG00000254860, SCAANT1, PIM3, GRAMD1C, ENC1, ENSG00000228274, SUCLG2-DT, TLCD2, PDCD6, ENSG00000182057, ENSG00000248996, PHYHIP, B4GALT4, EIF2B1, WDR82, CLTC, LRP10, RPA2, ENSG00000275395, AL591222.1, FANCL, ATG3, MRPS30, B2M, PPRC1,
ENSG00000252211, LXN, EFHC1, NGRN, GCOM1, AC068724.1, GIN1, SLC60A1, MGC27382, SDSL, PPIP5K2, MIPEP, KNL1, DNAH7, OSER1-DT, EMSY-DT, DHX29, SLC67A1, STON2, POP4, HPF1, INO80B, ENSG00000223473, TBX3, TBC1D19,
ENSG00000270332, AC125494.1, BLOC1S4, PPFIBP2, MTX2, ACOT13, FBXO9, IQGAP3, TRIM29, WDPCP, ZNF337-AS1, HMGA2-AS1, U2AF1L4, EFHB, HDDC2, WDR17, C2orf69, NOP16, C1orf220, MRM2, STARD4-AS1, SNORD13, ENSG00000267261, CHMP1A, LOC105372480,
GALK2, PHF11, NFATC2, UBE2B, ENKUR, FBLN7, EHD4, DHCR7, TXNIP, BRMS1, CUTC, ENSG00000244879, UEVLD, ZNF512, ZNF440, DMBT1, SPAG5, EXTL2, SPAST, PPIB, C1orf74, SINHCAF, SNORA13, UBXN8, LSM12,
ATP10B, ARPP19, ANG, SCO1, PSMA2, FRRS1, POLI, LINC00592, CBX5, ENSG00000231770, DORIP1, AC010201.1, GLRX3, ENSG00000254692, STARD13, COX5BP2, CREBL2, PEX2, SRSF5, COG7, OSBPL11, GSTCD, NDUFAF1, NFIA, CFAP263,
AL031432.3, TRBV13, RNVU1-15, DCAF4, SLC25A51, TEFM, TSPAN13, NUDT21, CD68, FOXC1, NANOS3, ZNF213, HMGXB3, OARD1, LIN7C, SCG5, AP003068.1, ENSG00000167807, TIPIN, ENSG00000281348, PRSS22, DDX10, GJC1, ENSG00000228293, RNF40,
CIRBP, PAXBP1, SMIM14-DT, ENSG00000115239, AC005972.1, MYD88, MAPKAP1, CEP120, THBD, PARK7, SBNO2, CCT5, ENSG00000279430, ENSG00000170919, LINC01932, RPL9, ZNF407-AS1, CDCP2, MRPL28, RN7SL346P, TANGO2, KDM4C, PEX16, SUPT4H1, GRHL3,
TMUB1, AC069307.1, PHLDA3, AMOTL2, SLC25A20, IFIT1, ENSG00000277602, NOA1, FBRS, DPY19L3, AL359636.1, TSEN54, APH1A, ENSG00000230310, TTI2, AC003102.1, KIF2A, NUDT2, MCAM, LOC124902280, RN7SL813P, GTF2F1, EFNA3, VNN3P, ENSG00000223734,
RRP15, TMEM106A, LOC124902769, TMUB2, ENSG00000235214, TOP3B, LINC00921, ZC3HAV1, CYTH2, ANKRD17, AP3B2, ODR4, GLT8D2, ENSG00000257497, SMG1, ENSG00000259242, ENSG00000283155, VPS33A, SH2D6, TUFM, TAGAP-AS1, DHX40, AC016027.3, LIMA1, ENSG00000283201,
STX18-AS1, LINC02014, CBFA2T2, STARD3NL, ENSG00000254286, SYT11, SMARCD2, FRMD4A, GTSE1, ENSG00000184012, ZNF277, MAT2A, CLHC1, ZNF234, AC009961.1, FAXDC2, JRKL, BLTP1, TP53, PAGR1, SETDB1, ZNF184, ZNF503-AS2, KCNQ2, CLCA2,
THAP2, FDFT1, PSMB6, ENSG00000214900, TXNL4B, AC100793.2, CPEB4, PAQR7, MIS18BP1, GSTP1, CDK20, GANC, TIMM10B, ARF4, MADD, CCPG1, CLN6, ZNF524, PSMD4, PRMT5, WEE1, RNF146, DNAJC25, SLC45A4, LOC124904917,
MCM4, ENSG00000273812, SNRNP70, MRPL20-AS1, AL445685.1, RIBC1, ZNF674-AS1, PDE6D, MRPL24, ETFRF1, RDH13, RPS29, C8orf44, DAPP1, AAMDC, SIRT1, MRPL35, CACYBP, ZFP37, GBP5, KMT2B, TLR4, RCC2, FGD5-AS1, HERC5,
XRCC2, ENSG00000259380, AKTIP, PNRC2, RBM47, ECE2, BIN1, AC118754.2, TP53TG5, SPATA13, EEFSEC, LINC01465, UBE2E1, DROSHA, TLCD1, RELCH, ZNF213-AS1, ZNF280C, AOX1, ST6GAL1, MYO1E, ARID1A, SLFN12L, CFLAR-AS1, L3MBTL2,
SPPL2A, PRSS3, DDX24, PDE4D, ETV6, ARHGEF1, CLN8, COPB1, ABRAXAS1, ENSG00000227014, RAB26, GFUS, TNKS2-DT, NCOA7, PRDX3, IDI1, TTC13, AIRIM, CLDN23, NBPF11, WNK1, APEX2, RBM39, MRPL47, TEDC2,
MARCHF10, ATP11C, TIMM8A, GUSBP1, ENSG00000228327, GSAP, SDCBP2, CFAP418, MRPS18A, AGPAT4, ZFYVE1, VCPIP1, ABCB8, SUMO1, HGS, PHF23, AC108134.2, TFR2, ZNF114, KYAT3, SLC18B1, ENSG00000255568, EIF2B2, ENSG00000267022, ZNF354B,
LOC101929494, FERMT1, FBXL19, TTC16, DDX55, SLC39A6, RNF213-AS1, ZNF611, ANKFN1, ENSG00000283590, PLGRKT, AC097641.2, ENSG00000255432, CBR3-AS1, Z99943.1, IRAK4, ENSG00000237352, MAPKAPK5P1, REXO4, ENSG00000269307, FTLP10, ENSG00000254678, KATNBL1, CCDC15, AC026202.2,
PIP4K2C, NOL11, RAD52, CDK18, ACBD5, UBE2L3, PADI2, CD164, ENSG00000274293, MYO19, CHN2, RPS25, TMEM97P1, LOC105375743, TREX1, RAD9A, TAF1C, SFTPA2, VPS8, TSHZ1, NHSL1, ZGRF1, AC114488.3, LNX1, TMEM223,
CKLF, ENSG00000272146, THAP5, SNX17, CRISPLD2, ENSG00000260874, IFT70B, ZNF181, HRAS, TOMM7, RBM12, RPL32P3, ACTBL2, AKAP1, SLC16A5, HP1BP3, LRRC37A5P, NSMCE2, GPR160, PSMF1, CCNT2, HELLS, ZRANB2-DT, MCM6, RNU6-800P,
HIBADH, KLKP1, C1orf122, CDNF, RELA, TRAPPC12, PYM1, SVOP, ENSG00000188185, AGBL3, PDAP1, EEF2K, ARHGAP31-AS1, EIF2B4, FAM111A, CCDC47, ENSG00000234142, DLL1, LSM1, IKBKB-DT, ARHGEF10, LINC02159, DIABLO, GBP2, BCAP29,
SLC12A6, LINC01537, ALDH3B2, SNORD24, RAD51C, LRRC47, ACTL6A, MSMP, ENSG00000262304, SNORD42B, PRICKLE4, AIG1, C1orf105, DAD1, CEMIP2, GNG5, CCDC62, FGF12, ENSG00000179101, GOLGA1, SAP30BP, BTF3L4, PEX12, CCNL2, ENSG00000278020,
ENSG00000231881, PKM, ZNF518A, ENSG00000198923, MIR6833, ENSG00000280426, CSNK1D, SRSF10, LTBR, PLEKHH3, MYORG, MAPKAPK3, POLG2, ENSG00000283234, SNORD18C, PANK3, BCL2L2-PABPN1, PNISR, ENSG00000146147, AC100835.1, HCCS-DT, PHTF2, ABHD17C, C11orf52, AC011468.5,
ZKSCAN3, NUFIP1, TDRKH, NUP37, DDX39B-AS1, ENSG00000229766, RIGI, TOPBP1, ENSG00000215447, ENSG00000218180, CFAP61, ZFYVE16, ACAD10, RBKS, MGAT5B, ZNF799, ENSG00000250910, MDN1, KRT18, PELATON, LINC00707, USP48, MED17, SLC37A3, LRFN4,
CCDC107, MAGEH1, ATP5MC2, DPAGT1, GPD2, ENSG00000248050, ENSG00000233203, ENSG00000226853, SLC39A9, NUMA1, GLRX, KIF13A, PANX1, GNB5, LACC1, ANKS6, MIR548AW, HSH2D, ZFYVE19, ADAM28, IRF1, ENSG00000279407, PRKAB1, SLEAR, CCDC82,
ENSG00000228322, MSL2, USP16, TMCC2, ATP6V0D1-DT, EHHADH, MT-TY, MAGOHB, FIRRM, TMEM41B, ERCC8, DGUOK, DLX4, AC009831.1, STK35, CYP46A1, ENSG00000280232, GRK6, KCTD5, SERINC4, PSEN1, HMGB1, RBSN, MIR1915HG, KNTC1,
ENSG00000205622, CSNK1A1, PHF20, TSPAN31, DNAJA3, ENSG00000275674, BLTP2, AC005632.3, NRDE2, ENSG00000248925, ZSWIM1, ENSG00000273674, SCAMP2, KIAA0319L, TTC41P, DENND3, ADNP-AS1, PLCXD2, EYA3, NAB2, MIR5091, CTB-30L5.1, HOXA3, ZBP1, IKBKG,
IRF3, CEBPZ, CES2, MT2A, NEDD8, ZNF106, ENSG00000268750, FBXW11, ENSG00000267278, CHMP2B, RGS9BP, AC017083.1, PTTG1IP, AIP, KCNJ2, ROMO1, ZNF140, ATXN1L, MAN2B2, TXNDC15, ZNF2, ATP6V1E2, ENSG00000186854, PIK3C3, JMJD8,
MATCAP1, VPS36, ENSG00000257379, THAP12, MRPS21, CFAP251, RPGRIP1, YIPF5, MIX23, ENSG00000250602, RSBN1, ZNF79, HMGN2, ERAP2, UBXN11, SEMA4B, UQCRBP2, CSRP1-AS1, MKKS, IRF2, ENSG00000235522, POLG-DT, P2RY1, MTNAP1, AC011731.1,
ZBTB5, ACSM3, RTEL1, JKAMP, LOC388282, AP1M2, TIGAR, STYK1, PGS1, AC013726.1, ADISSP, PPP1R21, TNC, ENSG00000229582, MAT2B, DGKA, NMRAL1, ENSG00000263963, THRAP3, PPP3R1, RPL36A, ENSG00000278986, TPRKB, KIF20B, NFKBIZ,
DAXX, SLC35A3, ENSG00000225978, GPX1, POLA2, VRK3, ENSG00000260537, RRS1-DT, RAB2B, MLEC, FZR1, ARRDC1, TTC14, ENSG00000272282, MPDU1-AS1, ENSG00000225205, MTA2, TSPAN10, CFAP97, NBAS, FAM227B, ENSG00000205534, MTIF3, TIMM29, PIK3C2B,
PSMD5, WDR5B-DT, NRM, ENSG00000251279, ENSG00000237074, ENSG00000259867, TSC22D4, BLOC1S2, SMG8, DNASE1L1, SUDS3, TGDS, TRMT10B, FBXO7, CFB, TBC1D10A, INO80C, PUF60, FAM149B1, ERBB2, ENSG00000105793, TRIM38, BTN2A3P, ENSG00000249209, RIMOC1,
HIKESHI, LRRC71, CTDP1, ZNF620, EEPD1, UQCC6, CYB561A3, ATP8B2, ENSG00000231711, RNF13, AGFG1, BDNF-AS, SDR9C7, LOC105372143, HNRNPL, PTPRB, LMF1, FBXO41, AF131216.4, POLR2I, UBE4A, EML6, CYTH1, TMEM9B, TRAPPC8,
FBXL14, LINC03052, SNORD54, EID1, VAMP8, ENSG00000264057, LOC107984643, ZNF222, SMC2, ATP13A1, SNHG26, RNU6-919P, INAVA, CLEC16A, DHTKD1, ST3GAL4, VARS2, ENSG00000224436, ZNF586, CTDSP2, PCYOX1L, ENSA, ENSG00000250222, LCP1, PES1,
SERP1, ARRDC1-AS1, ZCCHC7, DDX51, NWD1, KYAT1, APEH, ZNF350, AC103702.1, ERV3-1, H1-4, AC107375.1, SAT1-DT, ENSG00000261002, TRIM46, PTPN21, UIMC1, PLAU, ENSG00000280277, PGAP3, ATF6, TFAP2A, ALG10, TBX18, GPR107,
ENSG00000268061, GATC, SULF2, KPTN, PLAC8, ENSG00000256514, ANAPC5, POLR1G, ENSG00000262587, PCED1A, POP5, MCM3AP, SLC48A1, DGKE, ENSG00000259164, SF3B5, KPNB1, CRADD, UGP2, HIGD2B, ERP27, EVI2B, EIF1AD, SEPTIN8, FBXO48,
LHFPL7, HLA-DMA, AC019197.1, NDOR1, NAT9, ZSCAN31, KLRC1, LINC01671, INAFM1, NPAT, UCKL1, RPL7AP60, OSBPL9, NAT1, TIMM17A, SRPX2, RNA5SP122, AC012313.9, GOLGA2, PAN2, STAT1, ZNF250, BBX, APAF1, CLDN12,
GCC2, RNF121, BMP1, CDC25C, ZNF787, PCSK5, ENSG00000256646, DIAPH2-AS1, RPS11, SMARCAD1, ECI1, AC245140.2, GIHCG, TBC1D8-AS1, HYCC2, TCN1, SKAP2, ANKRD2, TCP11L2, BMI1, RPL23AP5, ENSG00000242759, ANKS1A, TMED9, RBM27-POU4F3,
PHRF1, TRIM41, SLC38A11, ZNF548, STK4, CCSER2, SSTR5-AS1, PIH1D1, ST7L, AC003685.1, UQCC1, LINC03014, C6orf132, ZNF837, ENSG00000244573, OFD1, TIMM8B, ENSG00000260352, MTRF1L, TRPC4AP, ERMARD, ZNF207, RNF222, STK40, CCT2,
ARHGAP27P1-BPTFP1-KPNA2P3, SAP30L-AS1, RO60, SWAP70, NAIF1, PUS3, SLC25A26, AL513320.1, ANXA4, ENSG00000197943, SNRPE, DPYSL2, LINC02613, ZNF136, CNOT3, DNAI4, PMS2CL, ZNF83, PRDM6, ENSG00000233797, STK36, ZNF444, LONP2, USF1, APBA3,
FAM50B, POLR2B, GCA, IGHMBP2, CLASP1, ERGIC2, ZNF582, PUS10, ENSG00000260285, ZFP64, ZFP69, ST3GAL1, ZNF267, ENSG00000174840, FBLIM1, RINL, TOGARAM1, CHMP2A, MZF1, HEATR1, CEP152, CSPP1, SQSTM1, LINC02851, ENSG00000248861,
ELMO1, DAPK3, LIMS1-AS1, PSMG3-AS1, GNS, MIF, MIR4708, AC137936.1, HSPD1, NUDT6, PALLD, THAP9, ZBTB38, ZCWPW1, PGLS, RNU6-403P, ATF7IP, ZNF252P-AS1, SEC11A, LINC01637, NDUFAF3, OSER1, AP000781.1, CBLB, PLA2R1,
CEP128, PIP5K1B, FMC1, TRAF3IP2, CLPP, TMEM259, PNPLA8, PAQR9-AS1, BMX, RAD9B, EYS, MARCHF4, RAB7A, ITPR2, PAX6, CUL9, CEP63, DMP1-AS1, LIMCH1, GMPR2, SLC24A1, ENSG00000253852, AP001596.1, CEP70, SAXO5,
ENSG00000278962, RN7SKP190, EARS2, MAP1LC3B, RNASEH1, AC087521.3, MYNN, CHRNB1, SACK1E, TFPI2, LAMTOR5, PTK6, MINCR, OSGEPL1-AS1, TUT1, LRRC59, F11R, NACA, ENSG00000258653, GPATCH8, ZNF766, ATP6V1H, MYLIP, CAST, ELN-AS1,
UBL7, RNASEL, RNASEK-C17orf49, TMA7B, TMEM40, PAFAH1B2, IKBKE, MPHOSPH8, LCDR, CEP192, IGF1R, C12orf57, RNU6-1301P, SLC7A6OS, DNM1, DUSP10, CSF2RA, ZNF266, FHOD3, ADO, SMARCD3, PICK1, GARNL3, SH3KBP1, COMMD5,
SDHAF1, PLOD2, NUDT1, CCDC57, ARPC5, AC018553.2, CAB39, USP8, SKA1, UBE2V1, HMBOX1, AC068473.5, CENPC, RPS3A, DARS2, KCMF1, ENSG00000248884, PDE11A, CYRIB, ZFC3H1, UTP11, LOC105374171, SBF2, AC090607.5, SUCLG2,
SAMD4A, NUDT5, TENM4-AS1, ENSG00000275294, NUBPL, AL358779.1, ASPSCR1, AKT1S1, RCBTB1, AC074044.1, BAX, GON4L, SLC39A7, FZD1, IER2, ZNF502, CST9LP2, LRCH4, C1D, SPOCD1, MSANTD2, GOLPH3, YTHDF3, ADGRD1, EIF2AK1,
ELP2, AP001432.1, MOB3A, C7orf25, KCNAB2, EP400P1, HMGN1P33, DLX2, RPL41, IRX5, ZNF747-DT, SFT2D3, TATDN2, MLX, FBXO11, COX19, C8orf33, EBNA1BP2, GSTZ1, SMCO4, DPP8, GLIS3, AC010542.2, FGFR1OP2, TRAK1,
MSANTD3, ENSG00000234967, SPNS1, KDM1A, ENSG00000224063, METTL13, MINDY3, PTBP3, HAUS6, PYROXD1, ZSCAN29, AKAP9, RPS6KA4, STAMBP, RPL27A, STMN3, CEP89, RNF32-DT, SZT2, AL451137.2, ATIC, AP006748.1, GHITM, SLC16A6, AL353708.3,
PACSIN1, AL138831.1, CHERP, DNAAF5, AC015819.2, MMEL1, VPS29, CYSRT1, QARS1, INPP1, MANEAL, PITX3, FKBP11, PMS2, ENSG00000253552, COP1, PABIR2, COPE, RESF1, ENSG00000259375, GGPS1, RPAIN, NCSTN, SPRR3, EPB41L2,
SLC25A23, ENSG00000242444, TRIM23, ZNF616, PDIA4, SNORA57, PRKACA, FAM110C, AC026191.1, NECAB3, AUNIP, PLEKHA7, CLTA, SCRN3, ZKSCAN1, COL17A1, APOM, VTRNA1-3, ENSG00000204055, ATG9B, TRAIP, PHF7, KLF5, CHMP4A, AC023302.1,
ENSG00000276784, G0S2, NBR2, DDX21, KIF18B, SHOC1, FARS2-AS2, FBXL6, PPP1R14C, IFIH1, CPLANE2, MAK16, ZNF223, TANC1, AC009133.4, TOM1L2, ZNF691-DT, PPP1R11, ERCC3, SIKE1, SLC25A14, LOC124901990, LOC101927661, DHPS, MRPL34,
LIMS1, ENSG00000267446, LOC124904642, RN7SL1, AC004803.1, CALM3, AC004584.3, SNRPB2, HNF4G, JDP2, MYH9-DT, MSH5, AL592295.4, ADAM9, ZNF670-ZNF695, MTREX, ENSG00000229647, CTSC, ZNF566, C22orf23, SNHG16, VPS26C, AC005256.1, CHAC2, SH3BGRL3,
AC008655.2, GEN1, CPM, ANKRD40, LINC02762, PRPF4, TEP1, FAM234A, KCTD16, ARL15, AC092279.1, ADAMTS3, RNU6ATAC, LPAR1, SAT1, LOC124905134, LINC00426, SLC19A2, RPL23AP66, LINC01635, RBM42, AP1M1, NVL, AC008429.3, HPS4,
SPCS1, C5orf63, AC025048.1, BLOC1S1, CISD1, CCDC102B, TENT4A, MIR5588, MAPDA, EIF3G, SEC23B, SYT12, AC010319.3, NDRG1, PATL2, DIS3L2, CPNE8, NDUFC1, PSMD10, NLRX1, ENSG00000223741, TRAPPC2B, RETREG3, TPD52, SF3B4,
MICAL2, DTNA, CWC27, GTF2B, CD37, C12orf76, PTGES2-DT, ANKRD49, AC114730.1, SF3B3, SLC16A3, MAPK6, SLC26A7, LIG1, LIMK1, PHF14, HSPBP1, USP27X, ADM, CCDC137, BRIX1, ZFPL1, ENSG00000248846, RETREG2, AMZ2,
GATAD1, RAB11B, ATAD3A, AL354836.1, ENSG00000283270, TTC23L-AS1, ENSG00000186448, SRA1, FOXN2, HTR3A, TMEM80, PNP, ATXN7L3, TGIF1, COG8, OXLD1, LOC105371773, PPP1R3D, USP43, RNVU1-14, ENSG00000230530, STRA6, DEF6, KDM2A, PDK1,
AGBL1-AS1, NDUFAF6, NADSYN1, H3C12, PRANCR, DLST, G6PC3, BCAP31, DNM1L, NAGA, PRKCE, CDH13-AS2, H4C1, CASC2, USP36, COG3, MIR31HG, OAS1, FPGT, CUEDC1, SNX6, VGLL1, SAMSN1, ENSG00000179277, ENSG00000272721,
ZNF609, TRMT5, SLF1, SCAND3-AS1, HOXB4, AC011601.1, TRAF2, ANKRD42, SNORD60, ZNF254, ENSG00000279384, FPGS, ENSG00000280326, UCA1, TSPAN1, RNF43, HEXA, NOL3, SANBR, ENSG00000260173, AP1AR, PRR13, ARHGAP32, AP005137.2, ZNF235,
TCP1, AC118553.1, ALDH9A1, FAM8A1, ENSG00000229539, EDA2R, MTMR12, MYO1A, EEF1G, MIR100HG, GBA1LP, PPP2R5C, ENSG00000283156, ENSG00000233246, CAP1P2, MR1, YARS1, PIH1D2, DUSP23, DPH5, SHC4, POLR1C, AREL1, PRSS27, TRIB2,
ENSG00000265008, MASTL, AC020891.1, SLC25A36, ENSG00000269473, IKBKB, MED23, STX1A, KANSL3, SSUH2, STX16-NPEPL1, MAP4K5, DCUN1D5, AC133550.3, FASTKD5, PRIM2, ZNF416, RABIF, DEPDC1-AS1, RC3H2, HPSE, ENSG00000255663, NCAPD2, CXCR1, PNPT1,
PHF2, DNAJB9, RPUSD3, ENSG00000224086, AC069209.1, SAP18, KIFC3, RALGAPB, ENSG00000279029, ZSCAN32, MIR4664, TMC6, AP2B1, ZNF669, TINAGL1, AL451042.1, ALG3, ZNF394, RGS9, PGK1, ANKIB1, ENSG00000141979, PSMA6, DRC4, LNX1-AS2,
C3orf38, PPIL2, COQ4, CIAO3, LOC730668, TMPOP2, GNPAT, ZNF429, SPTBN1, ZRANB3, TRDMT1, TCAM1P, MAPK1IP1L, TEX264, UTP6, AC079949.1, SMIM12, PTAR1, INPP4A, PSTK, FRYL, PER2, AC135279.4, SLC3A2, CYB5R2,
GTF2E2, MKRN2, RASAL2, ZKSCAN7, LTC4S, ALG13, TGFBR2, SCUBE2, LINC01547, TAF9, B3GNT5, VHL, PPP2R5B, MNX1, IPPK, CDCA8, DGKD, SNRPA1, SPRED2, AAAS, F11-AS1, PDXDC2P-NPIPB14P, RSRC2, NDUFS3, RPL10A,
PCBP1-AS1, DDX39B, ZNF687-AS1, S100A11, SART1, LRP3, COX7C, CAGE1, GNAT2, CTSB, SF1, CSNK2B, CENPM, GALNT7, TBC1D10B, ENSG00000242073, IFNAR1, P3H1, DAZAP2, PFDN5, GPANK1, ENSG00000259088, ENSG00000267322, UBFD1, HSPA12A,
SMG1P5, AL160291.1, ZFP36, NNMT, PSMD6, TAFA2, PGM2, SAE1, BRF1, EVPLL, GCHFR, CRIM1, KIF11, ZNF764, GARRE1, PROCR, FAM76B, ZNF431, ABR, AC109462.1, RPL23, ENSG00000280331, PCAT19, HSF2, G3BP1,
TMEM79, LARP7, FOSL2, GSTO3P, KIF14, DDX27, ZNF860, WDR37, BICDL2, ZNF92, MRE11, ZNF510, CPA3, RBM45, ALDH1L1, EPN3, DXO, HNRNPUL1, FANCD2, CSRP1, APCDD1L-DT, DNAI1, PTGR1, AL161937.1, CREB3,
TRIM22, DDAH1, PLBD1, SLTM, ENSG00000237137, SERBP1, CENPP, LSM2, GTF3C1, CHST4, GABARAPL1, SNHG5, TSPYL4, STK10, RPS27, PLA2G15, CERS4, ALAS1, HSPB1, ENSG00000221990, ECE1, ZNF45, MEMO1, MRPL13, BAZ1A-AS1,
WAC, AKAP5, H2AC17, UBXN4, ENSG00000276309, SLC1A1, ETV3, ARHGAP19, CREB3L4, TVP23B, UBXN1, RBM8A, DDR1, ENSG00000226944, SAMD5, RNU6-784P, ABCC3, RNF34, GBP1, TMED2, OTULIN, LTB4R, HERPUD2, ELMO3, COQ8B,
BRD2, ENSG00000262001, FBXO36, SAP30-DT, RACGAP1, UXT, ENSG00000261437, SPATS2L, BTBD8, ENSG00000258017, TOR1A, TNFSF13, MGAT1, GPR146, MIR4512, ARMCX5, CEP57, EPS8L3, PFDN2, AC025766.1, OBI1, CIPC, CTDNEP1, RRAGC-DT, UNC45A,
SAFB2, ENSG00000266904, ENSG00000283411, SPTAN1, WDR11, ACY1, SLC7A11, RAB3D, KRT5, AC022509.4, DNAJC27, TRMT44, ALOX12, RRP8, PWP1, CDK5RAP2, BAHD1, ROCK1, ENSG00000120709, ZNF268, TM9SF3, ELF1, PITX1-AS1, ARHGEF9, GOLPH3L,
FIBP, RNF145, FAM110A, SERTAD3, KRTAP4-9, ENSG00000268133, ENSG00000245281, SYBU, LINC03015, SLC25A25, PYURF, LOC100652758, LINC00896, MICU2, ZNF627, CLIP1, ENSG00000224157, ANO9, RNPC3-DT, AC009486.1, AL031665.2, LOC105371062, GNL3L, ABCA15P, AARS2,
RNASEK, CFAP298, UQCRQ, ENSG00000226200, LOC101927557, TSC1, EAF1, PDLIM7, PHKG2, ENSG00000232912, GBF1, GOPC, ENSG00000253582, LINC00958, ENSG00000256128, HMG20B, OPA1, GNAI2, WFDC3, UQCRC2, COQ2, PRKG2, MARCHF6-DT, WEE2-AS1, CRIPTO,
AC104389.5, CIAO2B, TATDN3, EXOC8, SSU72-AS1, ENSG00000273299, HMGCL, PSMC4, VIM, KRT7-AS, PRMT2IP, TUT7, NEDD4L, SMARCAL1, SMAD4, INPP5K, TM4SF1-AS1, ARHGEF18, NEK2, CARD8-AS1, EMG1-1, KLHL10, MISFA, GINS4, PCBP2,
MITF, GMDS, CDKL3, MIDEAS, TXNRD1-AS1, ENSG00000281501, AC087190.2, ADCY7, PPP1R35, TYW1B, ENSG00000247199, RNPEP, AL589642.2, AKAP13, ENSG00000236677, TMEM222, TMEM120B, NSD2, FAM222B, ENO1, C1orf174, AURKAIP1, TCEA2, KMO, SNRPA1-DT,
ENSG00000233868, DERL2, ABT1, UGT2B7, ZNF112, KDSR-DT, PRCC, DHX8, IFITM2, ENSG00000255835, THBS4, TMED1, DDA1, LOC107985535, RPL12, CFAP57, ZSWIM4, ENSG00000196295, LRRCC1, SEPHS1, DNAAF19, LOC105374796, TRIM2, SMURF2, NKIRAS2,
ZNF165, CEP57L1, ENSG00000245910, PPP2R3C, ZDHHC12, MRPS27, SLC66A3, ESCO2, TEAD2, SPEF2, PAPOLA, RBIS, AC127521.1, ELMO2, PNPO, EMC4, CTSS, NARS1, ZMYND8, BDKRB2, ENSG00000130703, HSD11B1L, AL357033.3, SLC26A11, ZNF672,
ZNF503, RBBP8NL, ENSG00000224579, RSRC1, MTCH2, TNIP1, TNFRSF10A-DT, NARF-AS2, SEMA6A, AL158151.3, PNKD, S100A16, ANKRD17-DT, LINC01011, CDC37L1-DT, KIAA1217, ENSG00000273084, ATF3, PIGO-AS1, MSH3, C11orf91, FTCDNL1, ZNF3, IFNB1, MAGOH-DT,
ENSG00000280734, AC127522.1, CEP135, LAS1L, CNIH3, UBN2, MB, LOC124903629, AC124861.1, BET1, LINC00680, ENSG00000226419, TRIM69, ZBTB7B, EIF3J-DT, THADA, ENSG00000228481, SPATS2, KTI12, APLF, SPTY2D1, RPS15A, ENSG00000224666, TPRG1, ENSG00000227702,
RNF126, MTERF4, TFEB, CASP4, FBXL7, DIAPH3-AS1, RCAN1, ENSG00000270111, ARL16, YIPF2, DCAF13, KICS2, CASP8, UHMK1, IDH3B, YTHDF2, AC015849.2, LINC01152, FERMT2, ZNF56P, ZNF425, LY75-CD302, ZNHIT1, DCAF1, FAABTP,
SNHG32, ENSG00000272617, HSPBAP1, SH2D5, FST, DCST2, RPL36, FUZ, NUDT9, FN1, ARB2A, FAM81A, UBA1, AL138966.2, TMEM186, E2F7, PSMB10, MSTO1, NCLN, AFG2B, OAT, BCL2L14, CPSF1, LOC100996437, CKS2,
GDF9, AK2, SSPN-AS1, AMD1, SPATA1, SLAMF7, RNF216, SLC4A1AP, ARMC10, IGSF9, ENSG00000259943, LINC02331, CREM, AC078828.1, GPX8, CEP95, SPTLC1, RPL29, CHMP7, BORCS5, ARPC3, EED, GDPGP1, AC100778.3, SH2B3,
POC5, NDUFAF8, ENSG00000225513, ELP3, RDH10-AS1, TBC1D25, AC007879.2, ENSG00000280161, CENPT, DMAC2L, PGAP4, SEZ6L2, ENSG00000258376, PAX9, PLA2G4D, LINC01513, NAA60, KRTAP5-6, PMEPA1, FABP4, SCIN, DNTTIP2, RPL23AP79, UPP2, RPS7,
RNU5E-6P, SNORD15A, EFCAB11, BABAM1, NFATC4, CCN2, LNP1, TCEANC, CCNYL1, ZNF419, LAMA2, ZNF230, ENSG00000215067, HOXA10, SP100, ZBTB6, CYBC1, PIKFYVE, EIF3H, SMG1P3, NOC4L, CCDC13, ANKRD33BP1, SUGT1, MTAP,
SPINT2, GOLGB1, AP2S1, ENSG00000236869, TRAF3IP2-AS1, TMEM253, PDGFB, ZFP28, OXA1L-DT, PRPF3, PSMC3IP, SAMD9, ACD, BAP1, ZFAND6, ZNF200, MCTS2, PPIAP63, AC007601.2, AL355303.1, DMTF1-AS1, NEMP1, CIART, BIN3, CTNND1,
TMEM95, TARS2, RPF1, MOCS3, RPL37P18, ING1, LINC02261, ATP7B, SNHG19, CLDN7, NIPSNAP3A, MED18, CENPQ, TRIM11, MPDU1, TCEANC2, DTWD1, PRELID1, METRNL, EMBP1, HDHD3, XRCC3, RPL26L1-AS1, GNAI3, DNAJA1,
KATNB1, SHROOM3, MYBL1, TMEM115, BAZ2B, SHLD1, SSBP3, ERC1, ENSG00000236318, LAX1, ENSG00000267582, CCNT1, TACO1, ENSG00000272524, MDH2, ZNF25, SLA, GTF3C3, RNF167, ACO2, UBLCP1, SENP5, ZNF587B, POU2F3, LDHD,
UHRF2, NUCLEOLIN, FRG1, TMEM161B-DT, FOSB, AFTPH, TBC1D9, NPDC1, ENSG00000273015, RPL38, SMAD1, HLA-A, ANXA2, LAPTM4A, TRIM59, VAMP7, SNX10-AS1, PGLS-DT, AC091212.1, ENSG00000259171, PIWIL2, FAM174B, VWA8, BACH2, HSP90AA1,
AC092140.1, ATG10, PYROXD2, XPO7, CDK2, RN7SL496P, CCDC163, SARM1, MT-TG, KDM2B, TMEM198B, PPP4C, CCNJL, PIGBOS1, MAP4, ARID4B, ENSG00000188002, STK11IP, EIF2A, RNGTT, NT5C3B, SUPT7L, SH3BGRL, RPL30P3, DDIT4,
ACTN1, ENSG00000267174, EIF4A2, CCDC97, EPS8, NSMCE1-DT, ZNF608, DBI, CDKAL1, SMYD2, PATJ, SORBS3, CSGALNACT1, ENSG00000116957, WDSUB1, CFAP58, ENSG00000276185, ENSG00000238066, EIF2AK3, PRMT9, ENSG00000151611, SEC14L1, AP5Z1, CCNI, WWTR1-AS1,
ENSG00000223899, HEXA-AS1, TPM4, SPATA12, DUSP8, ACSS1, ENSG00000258704, DCTPP1, ENSG00000223749, PLEKHJ1, SHQ1, CALM2, SETD5, ANKRD44, MCL1, CCDC85B, TOMM5, TMEM232, TMEM126A, METTL6, PTGES3L, SERPINA1, IQCH, YWHAH, LINC00847,
CLPX, GAS1RR, RPF2, ZNF845, PLTP, RPL17-C18orf32, ENSG00000226445, CAPN1-AS1, CARD8, CUL2, IQCK, RNPC3, MAP3K20, FAM222A, SUPT5H, LINC01895, TRIML2, LINC01270, ZNF790-AS1, EAPP, NDUFS4, MNT, ENSG00000235159, YIPF4, NSFL1C,
DAP-DT, EAF2, ORC2, TTLL13, NFU1, SREBF1, PTK7, MIR3928, SDR39U1, HDAC4, ATP6V1D, SULT1C2, CDIPT, MXI1, PACRGL, REPIN1, RFT1, MTPN, NEK2-DT, TMEM71, ENSG00000120341, ORC1, DCLRE1C, NUBP1, LRP11-AS1,
CCNY, DPM2, MAPKAPK5, HECTD2, ENSG00000236352, NFATC1, ABHD17B, COX17, DIS3L-AS1, KCTD3, ENSG00000176659, TFPT, PPT2, ARFGEF1-DT, IL7R, MRPS10, FAM3D, LINC02205, KHDC4, SPART-AS1, PTPRG-AS1, SYT1, ZFP57, CDK8, URB1,
TRPT1, SNX30, LINC00886, PIK3R2, AC073530.1, NBDY, SIPA1L3, TMEM243, SMPD2, IQGAP1, SYAP1, MIF4GD-DT, MSGN1, GLA, TRIM59-IFT80, ANKRD28, USPL1, MT-TV, AL138831.2, GOLT1B, ENSG00000178636, SLC33A2, BCS1L, ENSG00000253822, MMP1,
ENSG00000264920, HDAC7, RPL24, LINC00160, RSRP1, SLC6A11, BCKDHA, DERA, SOX5-AS1, LINC00964, GULP1, LY6K, ABCA17P, DISC1, ODAD1, AMPD2, NCK1, THOC5, THEM4, WDR45, ZNF84, RPS19BP1, CPA4, MIR320A, CREBRF,
NUP107, ZC3H4, NDUFA6-DT, CDK4, ZGPAT, DTWD2, SFSWAP, FAM168A, KRT16, WDR81, SEC23IP, LINC03100, ATP6V0D1, NET1, TBC1D8, SLC15A4, RNF185, TELO2, LRRC8B, ASB7, RMND5A, DYNLRB1, ENSG00000230201, AC010333.3, ANKRD27,
ZNF670, NOC3L, CA2, NDUFA3, HM13, PARPBP, TMEM106C, FHIP1B, SPRY2, SNHG21, TBCB, CCDC14, TTBK2, ALKBH7, EIF4G2, AAK1, SENP1, TBKBP1, TMEM198, YIF1A, CDK1, KLHL20, OPRL1, PLEKHG3, EPHB1,
AL590133.1, AC006449.2, FKTN-AS1, RPS20, STX5-DT, AURKA, DENND5B-AS1, RBMS3-AS3, ZNF525, LINC02453, IMPA2, MUC20, GEMIN6, ZSCAN16-AS1, IL21R, MTHFD2, PLOD3, ZNF697, MRPS33, ENSG00000215838, ENSG00000260338, NDUFA13, C2orf76, TMED4, LINC01745,
WDR27, H2AC15, MRPL19, ENSG00000260219, COPS2, LOC101928893, TRIM16L, OTUD4, AC026471.4, MIR4536-1, RCE1, PIERCE1, TBC1D8B, DYNLT2, RNF25, AIMP1, CATSPERG, SUGT1-DT, C4orf51, CCDC71L, RAD21, RUFY4, CNOT10, CNST, CTNNBIP1,
WDR36, CCDC184, BCCIP, GLUL, LINC02709, HINT2, TCP11, FAM162A, ARHGAP1, EXOSC4, FJX1, MAGOH, MIGA1, SVIP, RUSF1, WDR12, ZNF529, IL5, ENSG00000261886, NFKB1, CA5BP1, PLBD2, EPS15-AS1, PDLIM5, ETV1,
ZDHHC3, EIF2B5, RNPS1, SDE2, SAXO2, ENSG00000229401, MYL12A, ENSG00000226314, NUCB1, INPP4B, DHX37, DLGAP4, ARF5, BPGM, CDKN2A, ZNF785, ARID5B, LEMD3, SLC1A5, SNX4, GOT1, VAC14, LINC03050, TOMM20, MIEN1,
ENSG00000230400, GYS1, EIF4ENIF1, TRCR1, RHOF, TMX2-CTNND1, RBL2, TMEM209, TMX3, MRPL1, BUD13, MIR200C, SRI, EMC6, VIPAS39, UTP23, ENSG00000228917, HDAC5, SORD2P, LIPA, INIP, LIAS, CAAP1, FUT3, ENSG00000276418,
AC011363.1, INTS10, OXSM, CHN1, MTRR, ENSG00000265342, AC010976.1, TMX4, NDUFS1, CDH11, ENSG00000255234, PPP2R1A, ST20-MTHFS, CCBE1, TUBB8P1, TMEM184A, ZKSCAN8, PMPCA, SENP7, ZNF189, LMNTD2, EEA1, SPATA31G1, KIF3B, WIPF2
